protein kinase binding
Homo sapiens, Harmonizome dataset GO Molecular Function Annotations 2015

Interacting selectively and non-covalently with a protein kinase, any enzyme that catalyzes the transfer of a phosphate group, usually from ATP, to a protein substrate. (Gene Ontology, GO_0019901)

Link: http://amigo.geneontology.org/amigo/term/GO:0019901
Set type: molecular function

Genes (435):
CAVIN2, CAVIN3, IGBP1, LAX1, RACGAP1, GOLGA2, CCNA2, AXIN1, MS4A2, GRB2, DACT2, MAPKAP1, NOD2, ADCY6, GHR, MAPKAPK2, PGAM1, DNM1, RHEB, SPDYC, CDK5RAP1, CIMAP3, EMP2, PRKCB, AKAP7,
AP2A2, ATF7, RPS6, EXOC2, GSTP1, UTRN, ITGAV, GYS1, TDG, PPP1R15A, PARN, KIF14, ADAM9, DLG1, C1QBP, NPR1, BRSK1, SPRED2, DUSP19, CD8A, NEK9, APPL1, RFFL, TP73, IFNAR2,
RGS14, TOM1L2, KIZ, SV2A, ACSL3, MICAL2, PPP1CC, ABL1, AVPR1B, PKD1, MAP3K1, LAT, PTPN1, RAF1, CCNE1, TTN, LIPE, CAMK2N2, SHC4, MAPK4, CNPPD1, TAOK2, ERRFI1, RAB8A, RYR2,
CCND2, CTNND1, PRC1, MAPK1, PARD6A, TEX14, MAPK8IP1, SLC12A4, MAP2K6, PTPRK, RB1CC1, TRAP1, PLCG1, CCNC, PINK1, PTPRC, RAB11FIP2, CADPS, KIF20A, DCX, HIF1A, KCNA5, EEF1A2, PTK2, DIRAS1,
MAPK9, IKBKB, AP1B1, PRDX3, RPS6KA3, CHEK2, STX17, CCND1, SPAG16, PKN1, PRKCZ, LLGL1, ATP1A1, TOP2A, PPP1R12A, SKI, SREBF1, ATG13, PDGFRB, CD3E, CDC25C, CCNL2, CACNB4, BRAF, SYN1,
EPHA1, TCF7L2, STING1, YWHAZ, PDLIM5, MAD2L2, FAF1, SPRED1, USP37, CCND3, MAML1, STAT3, CDC25B, KIF11, GLRX3, MAP3K5, CCNB2, NBEA, MAP4K2, SIRT1, IL12RB2, SCN5A, ULK1, CAMK2N1, PTEN,
TPRKB, TRAF6, IRS2, MVP, JUP, TNIP1, CEP152, TOM1L1, LSM2, PARP1, PICK1, PPP1CB, CDKN2C, RELA, PAK2, ANKRD2, TP53, RARA, GRB7, RICTOR, MYH6, ADAM10, GNAT1, SASH1, ARRB2,
LIMS1, SOX9, UGT1A10, KIF13B, DPYSL2, CDC37, PRKAG3, MLKL, STX1B, LCK, IQGAP1, CCNB1, PFKFB2, FLNA, JAK2, MAPK8IP2, SLC22A8, LATS1, AKT1, MAPKAPK5, HSP90AB1, PJA2, GSK3B, CASP9, TNNI3,
BCL2L1, ZBTB4, TNIP2, RHOD, TPCN2, CACUL1, KAT2B, PTPRJ, PEBP1, ATF2, NSF, ILK, CD226, MAP2K1, GRK5, SNAP91, CCNYL1, CEP43, ARRB1, GCSAM, GPRC5B, EGFR, CDK5R1, RNF138, LDB3,
RAD9A, TRAF4, FOXM1, SKAP1, ITGB2, MAVS, FZD5, CPAP, RPS3, TBL2, FOXO3, MAP2K3, CEP68, CLTC, FEZ1, GATA6, BAD, PDE3B, SRC, CCDC88A, AXIN2, CCNT1, TRIB2, PRKAR2A, RACK1,
ARHGEF7, RPTOR, BAG5, DBF4B, RAPGEF2, CSPG4, MAPK8IP3, SPRY2, PTPN23, TRAF2, AVPR1A, MAPK7, DAXX, STXBP1, STK38, NEFH, TRAF3, TIRAP, TOP2B, PRKAB1, PTPRR, ZC3HC1, FGR, NPM1, PRKAR1A,
HSPB1, MAP3K13, CCNK, ACTB, MARCKS, RAB13, SHC1, ACTA2, BCL10, CNTLN, ADRA2A, PAK1, MSN, SPAG9, SPDYA, GDF3, AP2A1, CCNB3, TBC1D14, KSR1, MAP3K11, CDKN2A, STK39, PRKN, GSK3A,
DUSP2, CDC25A, SHC3, HDAC9, PRKRIP1, SUFU, DIXDC1, MAPKAPK3, HDAC7, IL31RA, CCNL1, PIWIL1, DSP, CDK5RAP2, TAB1, ITGB1BP1, CDKN2D, CCNQ, MEF2A, ADIPOR1, MACROH2A1, PRKAR2B, RAD54L2, TGFBR2, CACNB3,
FER, CDC42, KCNQ1, ITGB1, STK11IP, MAPK6, GTF2I, FBXO7, MAP3K12, BORA, SORBS1, BRSK2, CCNY, NEK6, AURKA, BCL2L14, MSH2, CYLD, TCF3, WAS, FBXO5, IBTK, CRY1, ANK2, TPX2,
HINT1, PRKCSH, IRS1, ZFP36, TWF2, CEP250, TSKS, BCAR1, CDK5RAP3, HDAC4, SDC4, CD4, CDKN2B, PDPK1, MAP2K4, SFN, PKIA, YWHAG, THY1, ELP2, POLA1, DACT3, PAX6, SMAD1, ACVRL1,
PRKAG1, VDAC1, APC, SYK, EEF2, FBXW5, PDCD10, TPR, PTPN2, PRKAR1B, MAP3K2, RAC1, UGT1A7, PLK1, PTK2B, ACE, TRIB1, RGCC, MARVELD3, PPEF2, PLEK, NCS1, SMAD3, JTB, SQSTM1,
DAB2IP, RPS6KA4, CCNT2, CAV1, RPS19, CCNH, NBR1, DACT1, PIN1, PTPN6, MAPT, SRCIN1, HDAC5, CCNA1, PRKAG2, HNRNPA0, CD24, TRPV4, TRIB3, PXN, TICAM1, DVL1, MAP2K7, NFATC1, SOCS1,
PRKACA, PARD3, ELAVL1, USF1, SLC12A7, SHC2, TFPT, EEF1A1, PKP2, DOK7
